Organism: Candida tropicalis MYA-3404
Source: Gene Ontology annotations
Aspect: biological process
Evidence codes: IEA electronic annotation

Genes annotated directly (1):
- DCR1 (ribonuclease III): acts upstream of or within, IEA

GO term: rRNA catabolic process
The chemical reactions and pathways resulting in the breakdown of rRNA, ribosomal RNA, a structural constituent of ribosomes.
Identifier: GO:0016075
Synonyms: rRNA breakdown; rRNA catabolism; rRNA degradation
Parent terms: is a RNA catabolic process; is a rRNA metabolic process
